dihydrofolate reductase activity
Gallus gallus, Gene Ontology annotations

Catalysis of the reaction: 5,6,7,8-tetrahydrofolate + NADP+ = 7,8-dihydrofolate + NADPH + H+.

Identifier: GO:0004146
Synonyms: dihydrofolate reduction
Parent terms: is a oxidoreductase activity, acting on the CH-NH group of donors, NAD or NADP as acceptor
Aspect: molecular function
Evidence codes: IBA biological aspect of ancestor; IEA electronic annotation; ISS sequence or structural similarity

Genes annotated directly (1):
- DHFR (dihydrofolate reductase): enables, IEA; ISS; IBA
